Organism: Drosophila melanogaster
Source: Gene Ontology annotations
Aspect: biological process
Evidence codes: IMP mutant phenotype

Genes annotated directly (4):
- N (Notch): involved in, IMP (part of eye-antennal disc morphogenesis) PMID:28708823
- sqa (spaghetti-squash activator): involved in, IMP (part of eye-antennal disc morphogenesis) PMID:28708823
- sqh (spaghetti squash): involved in, IMP (part of eye-antennal disc morphogenesis) PMID:28708823
- zip (zipper): involved in, IMP (part of eye-antennal disc morphogenesis) PMID:28708823

GO term: compartment boundary maintenance
A homeostatic process involved in the maintenance of a compartment boundary. A compartment boundary is a lineage restriction boundary within a developing tissue which does not correspond to some morphological barrier.
Identifier: GO:0060289
Parent terms: is a tissue homeostasis; part of compartment pattern specification
